Organism: Schizosaccharomyces pombe
Source: Gene Ontology annotations
Aspect: cellular component
Evidence codes: ISO sequence orthology

Genes annotated directly (1):
- SPOM_SPCC737.07C: part of, ISO

GO term: DNA helicase A complex
A homohexameric protein complex that possesses DNA helicase activity; associates with DNA polymerase alpha-primase and translocates in the 5' to 3' direction.
Identifier: GO:0033203
Parent terms: is a DNA helicase complex; is a nuclear protein-containing complex
